Ssh1 translocon complex
Mus musculus, Gene Ontology annotations

A translocon complex that contains a core heterotrimer of alpha, beta and gamma subunits, and may contain additional proteins (translocon-associated proteins or TRAPs); in budding yeast the core proteins are Ssh1p, Sbh2p, and Sss1p. The Ssh1 translocon complex is involved in the cotranslational pathway of protein transport across the ER membrane, and recognizes proteins bearing strongly hydrophobic signal sequences.

Identifier: GO:0071261
Parent terms: is a translocon complex
Aspect: cellular component
Evidence codes: IBA biological aspect of ancestor

Genes annotated directly (1):
- Sec61g (SEC61 translocon subunit gamma): part of, IBA
